YBX2 (Y-box binding protein 2)
Homo sapiens, ChEA3 tissue library, all tissues

Content: genes co-expressed with the factor in samples of this tissue

Co-expressed genes (300):
AKAP1, SMKR1, SAXO1, GOLGA6L2, SPEM2, BPIFA3, H1-7, CH507-42P11.2, GOLGA6L17P, ZAR1L, TUBB8B, ZP4, ACTL7B, TEX44, ZP2, BOD1L2, RP11-578F21.4, SPEM1, TMEM191A, TBATA, GOLGA6D, PADI6, TUBB8, NLRP5, GOLGA6L7,
CIMAP1D, LELP1, ACKR5, NLRP13, RP11-566K19.5, UBL4B, NLRP4, DNAJB8, SOX30, TBC1D3B, TCP11, TSSK2, TSSK6, TUBB8P7, GOLGA6L22, SMCP, GDF9, BMP15, ZDHHC19, PROSER1, SPMAP2, PRSS8, RP11-457D20.2, FAM187B, RP11-404K5.2,
C3orf22, PGK2, PABPN1L, ARHGEF16, LMNTD2, ADAM6, TMCO5B, TJP3, GARIN5B, C10orf62, ZP3, TNP1, C11orf40, SLC6A10P, RP11-613H2.1, NLRP9, SPATA31F1, CCDC196, TSKS, TTLL8, PCSK4, ESRP1, RP11-483E23.2, AC130709.1, GOLGA6B,
CDK11A, GOLGA2P6, GOLGA6L6, ODF1, RNF151, OR11K1P, ACSBG2, UBQLN3, GOLGA6L5P, SPPL2C, UBE2U, SPATA31E1, C10orf120, GARIN1B, TRIM42, AP2A1, ZNF628, FIGLA, RP11-100G15.12, TBC1D28, ENTPD8, SPATA31A5, DNMT1, KIF2B, SPATA3,
TUBBP5, TPD52L3, CCDC185, ACTL8, ASTL, OR2H1, GOLGA6L10, C20orf173, SRRM5, PRR30, ACTRT2, TUBB7P, ZAR1, PRM2, ZP1, CARM1, FSCB, CCNB3, STPG3, TMEM191C, OR7E101P, FAM153A, DRICH1, NLRP11, TPPP2,
SPZ1, SPACA4, CAPZA3, TUBB8P4, KPNA7, GARIN3, BOD1, CGN, TUBB8P10, TBC1D3G, CLDN7, FNDC8, RP11-114H24.2, CBY2, RP11-526D8.7, RP11-486O13.5, RP11-104H15.12, GARIN4, SPATA31D5P, ACTL7A, CLPB, HHLA2, RP11-360D2.1, LAD1, NHSL3,
GTF2IP20, HOMER2P2, PHF7, RP11-727F15.14, HOMER2P1, NHERF4, CFAP144P1, ETNK2, GPR39, GEMIN5, CCDC188, MROH5, PRM1, LSR, TLE6, PRM3, GOLGA8F, TPRXL, EVX1, C22orf46P, CNNM4, OR7E156P, TENT5B, TMEM54, TEAD2,
PRR15, IQCF4P, C20orf141, ACCSL, IGSF9, CCDC136, SPATA31D1, HSD11B2, FAM238B, CDH1, ST14, DMRTB1, LRTM3, PLCB3, ACE, DUSP21, CALR3, RP11-244K5.6, RP4-816N1.8, CCDC54, ESRP2, TMEM191B, GARIN6, NLRP2, ADAD1,
CCDC9, TBC1D3F, PPM1J, TBC1D29P, SPATA31F2P, AF131216.1, PHGR1, HMGB4, CDX1, TEKT5, OXCT2, MKRN6P, EPCAM, RNF133, RP11-402G3.5, CRISP2, EZHIP, RP11-1023L17.2, OR7E104P, TXNDC2, SUPT20HL2, MARCHF10, ZNF513, GOLGA8O, ZNF840P,
SOFU1, FAM220A, RP11-1379J22.7, RP11-249L12.1, PRR15L, TSSK1B, NEFHP1, TRIM17, PPP1R2C, CYP2S1, RNASE11, SPINT1, GTSF1L, CLDN3, ALLC, TEX38, CTB-134H23.2, AP1M2, SOX13, C9orf152, EIF4E1B, OOEP, PRNT, RP11-15B24.3, CLDN6,
TMEM31, RNF148, CDX2, RP11-723O4.6, RP11-974F13.5, HSF2BP, STARD10, MS4A14, MYH7B, RP11-24M17.5, ODF2, SPATC1, MISP, SPATA31A1, CABS1, AXDND1, DCDC2C, RP11-147L13.7, EBLN1, GTF2A1L, IRGC, NACC1, SPATA31C2, TRIM28, OR5E1P,
SMARCD2, GPR137, SLC38A8, RP11-384K6.6, DHRS11, KCNK5, RGS22, TENT4A, RANGAP1, CABYR, LGALS4, TGM7, SEPTIN4, SPINDOC, TBC1D26, ANKRD30BP3, NSUN4, H1-8, JARID2, TUBAL3, SLC9A1, EPS8L3, PPRC1, MICAL2, GOLGA2P9
